negative regulation of phagocytosis
Xenopus tropicalis, Gene Ontology annotations

Any process that stops, prevents, or reduces the frequency, rate or extent of phagocytosis.

Identifier: GO:0050765
Synonyms: down regulation of phagocytosis; down-regulation of phagocytosis; downregulation of phagocytosis
Parent terms: is a negative regulation of endocytosis; is a regulation of phagocytosis
Regulates: negatively regulates phagocytosis
Aspect: biological process
Evidence codes: IEA electronic annotation

Genes annotated directly (1):
- dysf (dysferlin): acts upstream of or within, IEA
